# Endometrial carcinoma

Organism: Homo sapiens
Source: miEAA, MNDR precursor

microRNAs (136):
hsa-let-7a-1, hsa-let-7a-2, hsa-let-7a-3, hsa-let-7b, hsa-let-7f-1, hsa-let-7f-2, hsa-mir-1-1, hsa-mir-1-2, hsa-mir-101-1, hsa-mir-101-2, hsa-mir-103a-1, hsa-mir-103a-2, hsa-mir-103b-1, hsa-mir-103b-2, hsa-mir-105-1, hsa-mir-105-2, hsa-mir-1233-1, hsa-mir-1233-2, hsa-mir-124-1, hsa-mir-124-2, hsa-mir-124-3, hsa-mir-125b-1, hsa-mir-125b-2, hsa-mir-128-1, hsa-mir-128-2,
hsa-mir-1285-1, hsa-mir-1285-2, hsa-mir-129-1, hsa-mir-129-2, hsa-mir-1302-1, hsa-mir-1302-2, hsa-mir-1302-3, hsa-mir-1302-4, hsa-mir-1302-5, hsa-mir-1302-6, hsa-mir-1302-7, hsa-mir-1302-8, hsa-mir-133a-1, hsa-mir-133a-2, hsa-mir-135a-1, hsa-mir-135a-2, hsa-mir-138-1, hsa-mir-138-2, hsa-mir-153-1, hsa-mir-153-2, hsa-mir-16-1, hsa-mir-16-2, hsa-mir-181a-1, hsa-mir-181a-2, hsa-mir-181b-1,
hsa-mir-181b-2, hsa-mir-194-1, hsa-mir-194-2, hsa-mir-196a-1, hsa-mir-196a-2, hsa-mir-199a-1, hsa-mir-199a-2, hsa-mir-19b-1, hsa-mir-19b-2, hsa-mir-206, hsa-mir-21, hsa-mir-218-1, hsa-mir-218-2, hsa-mir-24-1, hsa-mir-24-2, hsa-mir-26a-1, hsa-mir-26a-2, hsa-mir-29b-1, hsa-mir-29b-2, hsa-mir-30c-1, hsa-mir-30c-2, hsa-mir-3130-1, hsa-mir-3130-2, hsa-mir-3179-1, hsa-mir-3179-2,
hsa-mir-3179-3, hsa-mir-320b-1, hsa-mir-320b-2, hsa-mir-320c-1, hsa-mir-320c-2, hsa-mir-320d-1, hsa-mir-320d-2, hsa-mir-329-1, hsa-mir-329-2, hsa-mir-376a-1, hsa-mir-376a-2, hsa-mir-378d-1, hsa-mir-378d-2, hsa-mir-450a-1, hsa-mir-450a-2, hsa-mir-503, hsa-mir-509-1, hsa-mir-509-2, hsa-mir-509-3, hsa-mir-512-1, hsa-mir-512-2, hsa-mir-513a-1, hsa-mir-513a-2, hsa-mir-514a-1, hsa-mir-514a-2,
hsa-mir-514a-3, hsa-mir-515-1, hsa-mir-515-2, hsa-mir-516a-1, hsa-mir-516a-2, hsa-mir-516b-1, hsa-mir-516b-2, hsa-mir-518a-1, hsa-mir-518a-2, hsa-mir-519a-1, hsa-mir-519a-2, hsa-mir-521-1, hsa-mir-521-2, hsa-mir-526a-1, hsa-mir-526a-2, hsa-mir-548a-1, hsa-mir-548a-2, hsa-mir-548a-3, hsa-mir-548d-1, hsa-mir-548d-2, hsa-mir-550a-1, hsa-mir-550a-2, hsa-mir-550a-3, hsa-mir-550b-1, hsa-mir-550b-2,
hsa-mir-7-1, hsa-mir-7-2, hsa-mir-7-3, hsa-mir-9-1, hsa-mir-9-2, hsa-mir-9-3, hsa-mir-92a-1, hsa-mir-92a-2, hsa-mir-941-1, hsa-mir-941-3, hsa-mir-941-4
